PHENAMIL METHANESULFONATE
Homo sapiens, DGIdb

Targets (6):
- BRCA1 (BRCA1 DNA repair associated): DTC
- GMNN (geminin DNA replication inhibitor): DTC
- NFKB1 (nuclear factor kappa B subunit 1): DTC
- SMN1 (survival of motor neuron 1, telomeric): DTC
- SMN2 (survival of motor neuron 2, centromeric): DTC
- THPO (thrombopoietin): DTC
